pyrazinamide
Homo sapiens, DSigDB

Evidence: approved drug, ChEMBL activity

Targets (5):
- CYP2C19 (cytochrome P450 family 2 subfamily C member 19)
- CYP2D6 (cytochrome P450 family 2 subfamily D member 6 (gene/pseudogene))
- CYP1A2 (cytochrome P450 family 1 subfamily A member 2)
- CYP2C9 (cytochrome P450 family 2 subfamily C member 9)
- CYP3A4 (cytochrome P450 family 3 subfamily A member 4)
